thiomorpholine-carboxylate dehydrogenase activity
Drosophila melanogaster, Gene Ontology annotations

Catalysis of the reaction: NAD(P)+ + thiomorpholine-3-carboxylate = NAD(P)H + 3,4-dehydro-1,4-thiomorpholine-3-carboxylate.

Identifier: GO:0047127
Parent terms: is a oxidoreductase activity, acting on the CH-NH group of donors, NAD or NADP as acceptor
Aspect: molecular function
Evidence codes: IEA electronic annotation; ISS sequence or structural similarity

Genes annotated directly (1):
- CG4872 (uncharacterized protein): enables, IEA; ISS
